Organism: Canis lupus familiaris
Source: Gene Ontology annotations
Aspect: biological process
Evidence codes: IEA electronic annotation

Genes annotated directly (3):
- CER1 (cerberus 1, DAN family BMP antagonist): involved in, IEA
- GREM1 (gremlin 1, DAN family BMP antagonist): involved in, IEA
- NBL1 (NBL1, DAN family BMP antagonist): involved in, IEA

GO term: determination of dorsal identity
Determination of the identity of part of an organism or organ where those parts are of the type that occur in the dorsal region. Identity is considered to be the aggregate of characteristics by which a structure is recognized.
Identifier: GO:0048263
Parent terms: is a dorsal/ventral pattern formation; part of determination of dorsal/ventral asymmetry
